START domain
Homo sapiens, Harmonizome dataset InterPro Predicted Protein Domain Annotations

Link: https://www.ebi.ac.uk/interpro/entry/IPR002913
Set type: protein domain
Association: protein-protein domain associations by sequence similarity to domain signatures
Measurement: association by computational motif search

Genes (15):
- PCTP (phosphatidylcholine transfer protein)
- STARD8 (StAR related lipid transfer domain containing 8)
- STARD6 (StAR related lipid transfer domain containing 6)
- STAR (steroidogenic acute regulatory protein)
- STARD7 (StAR related lipid transfer domain containing 7)
- DLC1 (DLC1 Rho GTPase activating protein)
- ACOT11 (acyl-CoA thioesterase 11)
- CERT1 (ceramide transporter 1)
- ACOT12 (acyl-CoA thioesterase 12)
- STARD4 (StAR related lipid transfer domain containing 4)
- STARD9 (StAR related lipid transfer domain containing 9)
- STARD5 (StAR related lipid transfer domain containing 5)
- STARD13 (StAR related lipid transfer domain containing 13)
- STARD3 (StAR related lipid transfer domain containing 3)
- STARD10 (StAR related lipid transfer domain containing 10)
